regulation of axon regeneration
Canis lupus familiaris, Gene Ontology annotations

Any process that modulates the frequency, rate or extent of axon regeneration.

Identifier: GO:0048679
Parent terms: is a regulation of response to external stimulus; is a regulation of neuron projection regeneration; is a regulation of response to wounding
Regulates: regulates axon regeneration
Child terms with annotated genes: positive regulation of axon regeneration (2); negative regulation of axon regeneration (4)
Aspect: biological process
Evidence codes: IEA electronic annotation

Genes annotated directly (1):
- STK24 (serine/threonine kinase 24): involved in, IEA

Further genes annotated to more specific terms (6):
EPHA4, KREMEN1, PTPRS, RTN4RL1, SCARF1, ZFP91
